Set: SMOKING BEHAVIOUR (CIGARETTES SMOKED PER DAY)
Species: Homo sapiens
Database: Enrichr library GWAS Catalog 2025
Set type: genes mapped to variants associated with a trait
Resource: https://www.ebi.ac.uk/gwas

Genes (26):
- ALDH2 (aldehyde dehydrogenase 2 family member)
- CCND2 (cyclin D2)
- CEP170 (centrosomal protein 170)
- CHRNA3 (cholinergic receptor nicotinic alpha 3 subunit)
- CHRNA4 (cholinergic receptor nicotinic alpha 4 subunit)
- CHRNA5 (cholinergic receptor nicotinic alpha 5 subunit)
- CHRNB2 (cholinergic receptor nicotinic beta 2 subunit)
- CHRNB3 (cholinergic receptor nicotinic beta 3 subunit)
- CLU (clusterin)
- CREB5 (cAMP responsive element binding protein 5)
- CUX2 (cut like homeobox 2)
- CYP2A6 (cytochrome P450 family 2 subfamily A member 6)
- DBH (dopamine beta-hydroxylase)
- DCC (DCC netrin 1 receptor)
- EGLN2 (egl-9 family hypoxia inducible factor 2)
- EPHX2 (epoxide hydrolase 2)
- GRK4 (G protein-coupled receptor kinase 4)
- HYKK (hydroxylysine kinase)
- NOP14 (NOP14 nucleolar protein)
- PDE1C (phosphodiesterase 1C)
- PLD5 (phospholipase D family member 5)
- RAB4B (RAB4B, member RAS oncogene family)
- RET (ret proto-oncogene)
- STARD3 (StAR related lipid transfer domain containing 3)
- TRIL (TLR4 interactor with leucine rich repeats)
- YTHDF3 (YTH N6-methyladenosine RNA binding protein F3)
